# regulation of DNA-templated transcription, elongation (GO:0032784)

Organism: Caenorhabditis elegans
Source: WormEnrichr library Coexpression Predicted GO Biological Process 2018
Set type: genes predicted for the term from their co-expression with genes already linked to it

Genes (26):
acr-20, adr-2, apc-11, aptf-1, ari-1.2, cyb-1, dscc-1, efl-1, fax-1, fndc-1, ints-6, lin-65, mdf-2, mdt-18, mei-1, mksr-2, mrg-1, npp-18, pcn-1, pen-2, R09D1.13, ran-1, rpa-2, srh-236, sur-6,
zen-4
